# Nonketotic hypoglycemia

Organism: Homo sapiens
Source: Human Phenotype Ontology gene annotations

Genes with this phenotype in their diseases (13):
- RET (ret proto-oncogene): Renal agenesis, bilateral (ORPHA:1848, very frequent)
- YY1 (YY1 transcription factor): Insulinoma (ORPHA:97279, very frequent)
- MEN1 (menin 1): Insulinoma (ORPHA:97279, very frequent)
- WNT9B (Wnt family member 9B): Renal agenesis, bilateral (ORPHA:1848, very frequent)
- ITGA8 (integrin subunit alpha 8): Renal agenesis, bilateral (ORPHA:1848, very frequent)
- GREB1L (GREB1 like retinoic acid receptor coactivator): Renal agenesis, bilateral (ORPHA:1848, very frequent)
- HMGCL (3-hydroxy-3-methylglutaryl-CoA lyase): 3-hydroxy-3-methylglutaric aciduria (ORPHA:20, very frequent)
- ACADVL (acyl-CoA dehydrogenase very long chain): very long chain acyl-CoA dehydrogenase deficiency (OMIM:201475)
- GFRA1 (GDNF family receptor alpha 1): Renal agenesis, bilateral (ORPHA:1848, very frequent)
- CPT2 (carnitine palmitoyltransferase 2): carnitine palmitoyl transferase II deficiency, neonatal form (OMIM:608836)
- FGF20 (fibroblast growth factor 20): Renal agenesis, bilateral (ORPHA:1848, very frequent)
- ACAD9 (acyl-CoA dehydrogenase family member 9): Acyl-CoA dehydrogenase 9 deficiency (ORPHA:99901, occasional)
- AKT2 (AKT serine/threonine kinase 2): Hypoinsulinemic hypoglycemia and body hemihypertrophy (ORPHA:293964, very frequent)

Identifier: HP:0001958
Parent terms: is a Hypoglycemia
